Organism: Homo sapiens
Source: Harmonizome dataset GeneSigDB Published Gene Signatures
Set type: PubMedID
Association: gene-PubMedID associations by PubMedID of publication reporting gene signature
Measurement: association by data aggregation

Genes (15):
BIRC2 RAB27B ADCY1 TTC5 SGCZ PABPC1 HINT1 NTHL1 VEZT GRAMD1B MAP3K4 TRIM2 WNT16 CXCR5 SLC35F6

Set: 17148579-TableS3
Study: PMID:17148579
Link: http://genesigdb.org/genesigdb/signaturedetail.jsp?signatureId=17148579-TableS3
